Organism: Rattus norvegicus
Source: Gene Ontology annotations
Aspect: molecular function
Evidence codes: IEA electronic annotation

Genes annotated directly (2):
- Ogfr: enables, IEA
- Ogfrl1: enables, IEA

GO term: opioid growth factor receptor activity
Combining with the opioid growth factor (OGF, met-enkephalin) and transmitting the signal across the nuclear membrane. Met-enkephalin is an endogenous opioid peptide that binds to opioid and opioid growth factor receptors, regulating tissue growth in a variety of cellular processes.
Identifier: GO:0140625
Synonyms: methionine enkephalin receptor activity
Parent terms: is a peptide receptor activity
